Organism: Mus musculus
Source: Mouse Genome Informatics, Mammalian Phenotype annotations of single-gene genotypes

Genes whose perturbation gives this phenotype (3):
- Crim1 (cysteine rich transmembrane BMP regulator 1): Crim1<em1(IMPC)Wtsi>/Crim1<em1(IMPC)Wtsi>
- Morc2a (microrchidia 2A): Morc2a<em1(IMPC)Wtsi>/Morc2a<em1(IMPC)Wtsi>
- Nrg1 (neuregulin 1): Nrg1<tm1Gne>/Nrg1<tm1Gne> PMID:9362461

Phenotype: absent mandibular nerve
missing third division of the trigeminal nerve
Identifier: MP:0001067
Synonyms: absence of mandibular nerve
Parent terms: is a abnormal mandibular nerve morphology
